Organism: Homo sapiens
Source: Probes & Drugs

Targets (8):
- ALOX15 (arachidonate 15-lipoxygenase): biochemical pActivity 4.8
- CYP3A4 (cytochrome P450 family 3 subfamily A member 4): biochemical pActivity 5.1
- HTR2A (5-hydroxytryptamine receptor 2A): antagonist; biochemical pActivity 5.75; cellular pActivity 6.2
- HTR2B (5-hydroxytryptamine receptor 2B): antagonist; biochemical pActivity 6.05; cellular pActivity 6.5
- HTR2C (5-hydroxytryptamine receptor 2C): antagonist; biochemical pActivity 8.35; cellular pActivity 8.82
- KMT2A (lysine methyltransferase 2A): biochemical pActivity 4.4
- LEF: biochemical pActivity 4.9
- MEN1 (menin 1): biochemical pActivity 4.4

Compound: RS-102,221
